myoblast differentiation
Xenopus laevis, Gene Ontology annotations

The process in which a relatively unspecialized cell acquires specialized features of a myoblast. A myoblast is a mononucleate cell type that, by fusion with other myoblasts, gives rise to the myotubes that eventually develop into striated muscle fibers.

Identifier: GO:0045445
Synonyms: myoblast cell differentiation
Parent terms: is a cell differentiation; part of muscle structure development
Child terms with annotated genes: cardiac muscle cell myoblast differentiation (2)
Aspect: biological process
Evidence codes: ISS sequence or structural similarity

Genes annotated directly (3):
- itgb1.L (integrin subunit beta 1 L homeolog): acts upstream of or within, ISS
- plekhm3.L (pleckstrin homology domain containing M3 L homeolog): acts upstream of or within, ISS
- itgb1.S (integrin subunit beta 1 S homeolog): acts upstream of or within, ISS

Further genes annotated to more specific terms (2):
srf.L, srf.S
